Phenotype: increased width of pronephric tubule
Species: Xenopus laevis
Database: Xenbase phenotype annotations
Description: Increased width of pronephric tubule.
Identifier: XPO:0103676
Synonyms: wider pronephric tubule

Genes whose perturbation gives this phenotype (2):
- anxa4.S (annexin A4 S homeolog): morpholino injection PMID:11923205
- anxa4.L (annexin A4 L homeolog): morpholino injection PMID:11923205
